Organism: Homo sapiens
Source: miEAA, GO Annotations indirect mature

microRNAs (18):
hsa-miR-6758-5p, hsa-miR-6856-5p, hsa-miR-3613-3p, hsa-miR-607, hsa-miR-5093, hsa-miR-4668-5p, hsa-miR-16-5p, hsa-miR-6783-5p, hsa-miR-125b-5p, hsa-miR-4756-3p, hsa-miR-2467-5p, hsa-miR-3919, hsa-miR-484, hsa-miR-24-3p, hsa-miR-4422, hsa-miR-93-5p, hsa-miR-25-3p, hsa-miR-548e-5p

microRNA set: 2',3'-cyclic GMP-AMP binding (GO:0061507)
